Organism: Homo sapiens
Source: Harmonizome dataset Pathway Commons Protein-Protein Interactions
Set type: interacting protein
Association: protein-protein associations from low-throughput or high-throughput protein-protein interaction data
Measurement: association by data aggregation

Genes (21):
- ADGRB2 (adhesion G protein-coupled receptor B2)
- ATF1 (activating transcription factor 1)
- CIC (capicua transcriptional repressor)
- DHX16 (DEAH-box helicase 16)
- FANCG (FA complementation group G)
- GABPA (GA binding protein transcription factor subunit alpha)
- HCFC1 (host cell factor C1)
- HNF4A (hepatocyte nuclear factor 4 alpha)
- IL16 (interleukin 16)
- LMO1 (LIM domain only 1)
- LMO3 (LIM domain only 3)
- MAGEB18 (MAGE family member B18)
- NRF1 (nuclear respiratory factor 1)
- RYBP (RING1 and YY1 binding protein)
- TDRD7 (tudor domain containing 7)
- TRAF2 (TNF receptor associated factor 2)
- UBC (ubiquitin C)
- USO1 (USO1 vesicle transport factor)
- YAF2 (YY1 associated factor 2)
- YY1 (YY1 transcription factor)
- ZDHHC17 (zDHHC palmitoyltransferase 17)

Set: GABPB1
GA binding protein transcription factor, beta subunit 1. This gene encodes the GA-binding protein transcription factor, beta subunit. This protein forms a tetrameric complex with the alpha subunit, and stimulates transcription of target genes. The encoded protein may be involved in activation of cytochrome oxidase expression and nuclear control of mitochondrial function. The crystal structure of a similar protein in mouse has been resolved as a ternary protein complex. Multiple transcript variants encoding distinct isoforms have been identified for this gene. [provided by RefSeq, Jul 2008] (NCBI Entrez Gene Database, 2553)
Link: http://www.ncbi.nlm.nih.gov/gene/2553
